Disease: Hypertrophy of tonsils
Species: Homo sapiens
Database: DisGeNET, all sources
UMLS: C0272386
Class: Disease or Syndrome

Score 0.1 to 0.3 (4):
AKT2, CD40LG, IDUA, CDK13

Score below 0.1, mostly text-mined (11):
CLDN7 DEFB1 GAST GALNS GPX1 GSK3B IL10 TLR4 IL37 PAGR1 OCLN
